Transcription factor: NOBOX (NOBOX oogenesis homeobox)
Species: Homo sapiens
Database: ChEA3 tissue library, brain
Content: genes co-expressed with the factor in samples of this tissue

Co-expressed genes (300):
CCNB1IP1P2 S1PR4 KRT16 RPL23AP28 PKP1 S100A14 KRT14 PAGE2 CALML3 CALML5 GS1-594A7.5 CT45A3 TRIM29 NLRP7 CEACAM3 S100P MUC16 PTX4 SLC26A9 TM4SF1 CTAG2 COL11A2 PRR15L NR5A1 HOXC12
C1orf116 RP11-69L16.6 VENTXP5 PRSS41 KRT36 CTB-23I7.1 CTD-2105E13.6 MAGEA9 KLK12 KRT17 E2F6P4 HMGA1P5 STRA8 CT45A10 KRTAP17-1 LAD1 CCR12P ZNF444P1 RP3-431A14.4 RP11-113D6.3 HORMAD1 RP11-434H6.2 TATDN2P2 TACSTD2 NBPF4
GAGE13 RP11-37J13.1 ELF5 MSLN KRT19 MGAM2 TSEN2P1 TTC24 AKR1B10P1 KRT32 EHF RP11-759A9.2 SERPINB5 LLNLR-271C9.1 SLC17A9 CT45A1 CTD-2085J24.5 RP11-121C6.4 AZGP1 RAB44 DSPP MRGPRG SLC6A19 KRT6B MYBPC3
AC092933.3 S100A2 AC020550.7 KRT23 OR1J4 CD5 EVPL PRSS38 KRT39 CSF2 TFCP2L1 RP11-792A8.3 PLEKHN1 CD8B MUC5B KLF5 TRIM60P19 KLHDC7B ST14 MROH3P FAM3D AZGP1P1 SLPI JUP RP11-432I13.5
NBEAL2 OR4F2P RP11-719N22.1 TMED10P2 KRT33A CT45A7 KLK9 KRTAP3-3 TBC1D3P7 SLC6A18 RP11-402P6.9 RP11-360O19.1 CITED4 RP11-424M22.1 LYZL1 IRF6 IGHVII-78-1 AC003958.1 KRT41P UCMA VN1R11P CLDN8 DUX4L8 OR1J2 ELF3
AF146191.8 TREHP1 KRTAP4-1 AC005033.6 PRSS50 RP11-499P1.1 CTSLP4 RP4-555N2.4 ESRRAP1 KLK14 PPY2P KRTAP3-2 KLRG2 UGT2B29P BNIP3P18 CBLC EFL1P2 HPRT1P1 RP11-402P6.15 MTND2P22 CT476828.1 CT476828.10 CT476828.12 CT476828.13 CT476828.14
CT476828.16 CT476828.17 CT476828.18 CT476828.19 CT476828.2 CT476828.23 CT476828.24 CT476828.25 CT476828.3 CT476828.4 CT476828.6 CT476828.9 CYCTP NDUFB2P1 RP11-726G23.10 AC104306.4 RP11-399K21.5 RP11-399E6.2 RAB25 KRT37 KLK5 COX6B1P6 RP11-803A13.1 AC096579.13 KRT16P3
PERM1 VTCN1 RP11-431K24.2 GS1-69O6.1 AC003958.6 CDRT15P5 RFPL4AP7 MGAT2P2 MRPL42P2 PRAME RP11-311H10.7 TIMM8BP1 SMUG1P1 OR51C4P RP11-406A20.5 OR5K4 SLC25A47P1 RP11-841C19.4 RP11-339A11.3 RP11-796L2.1 AC140725.8 MRPS5P3 LL0XNC01-105G4.3 RP11-756D7.1 ATP6V0A4
OR1M1 BOD1P1 MAGEA13P OR7L1P KRTAP2-1 RPL5P2 ABC7-481722F1.1 OR13Z2P AC112220.2 DNM1P17 NTF6B REXO1L6P SLC20A1P3 CDY22P OR5BN1P RP11-692E14.1 OR8L1P EPCAM RP11-48O20.5 PUDPP3 AC007322.3 DEFB105B PRAMEF30P OR4D2 OR5G4P
SLC2AXP1 MAGEB6B RP11-496I2.7 PPP1R26P5 WI2-88277B6.1 OR2AO1P RP11-62L10.1 IGHVIII-5-2 RPL34P29 S100A7P3 AC005626.3 OR6K2 CH17-223I5.1 RP11-173M1.3 OR11H12 UBQLN1P1 IGHV3-71 RP11-75L1.6 IGHV1-17 RP11-421N10.1 OR5G1P OR5AP1P RARRES2P7 DEFT1P PRAMEF32P
GU182343.7 OR1M4P AC012075.1 SIGLEC21P RP11-566H16.1 SEPTIN14P1 RP11-435I3.1 CLUHP11 SNRPCP18 AF003529.2 XXBAC-BPG118E17.10 DEFB128 POM121L12 OR5M4P OR4A2P RP1-197J16.2 GUCA2B SLC20A1P2 VN1R104P KRTAP23-1 OR4A43P OR5H1 CHEK2P3 TRIM60P15 GS1-466O4.5
KRTAP4-6 KRTAP9-7 RP1-232L24.5 RP11-133L14.2 CTD-3051L14.14 RP11-696N14.3 OR6K4P ELOCP24 RP11-646E18.3 TRBV6-3 IGHV3OR16-16 CH17-223I5.10 AC006133.7 RP11-445O16.2 CTD-2351A8.1 GEMIN2P1 GSTA12P OR10P1 RP11-192B18.1 RP11-541G7.4 RP11-864G5.7 CRYGGP CDY19P IGKV2-19 OR5M7P
